Cowpox virus CPXV027 protein (gene: CPXV027 CDS)
Homo sapiens, Enrichr library Virus-Host PPI P-HIPSTer 2020

Set type: human proteins that interact, or are predicted to interact, with a virus or viral protein
Resource: http://phipster.org/

Genes (261):
A8MQB9, A8MYG8, ABTB2, ABTB3, ACAP1, ACAP2, ACAP3, AGAP1, AGAP4, ANK1, ANK2, ANK3, ANKAR, ANKDD1A, ANKDD1B, ANKEF1, ANKFY1, ANKHD1, ANKIB1, ANKK1, ANKLE1, ANKMY1, ANKMY2, ANKRA2, ANKRD1,
ANKRD10, ANKRD11, ANKRD12, ANKRD13A, ANKRD13B, ANKRD13C, ANKRD16, ANKRD17, ANKRD18A, ANKRD18B, ANKRD19P, ANKRD2, ANKRD20A1, ANKRD20A2P, ANKRD20A3P, ANKRD20A4P, ANKRD20A5P, ANKRD20A8P, ANKRD22, ANKRD23, ANKRD24, ANKRD26, ANKRD26P1, ANKRD27, ANKRD28,
ANKRD29, ANKRD30A, ANKRD30B, ANKRD30BL, ANKRD31, ANKRD33, ANKRD33B, ANKRD34A, ANKRD34B, ANKRD34C, ANKRD35, ANKRD36, ANKRD36B, ANKRD36C, ANKRD37, ANKRD39, ANKRD40, ANKRD42, ANKRD44, ANKRD45, ANKRD46, ANKRD49, ANKRD50, ANKRD52, ANKRD53,
ANKRD54, ANKRD55, ANKRD6, ANKRD60, ANKRD61, ANKRD62, ANKRD63, ANKRD65, ANKRD66, ANKRD7, ANKRD9, ANKS1A, ANKS1B, ANKS3, ANKS4B, ANKS6, ANKZF1, ASAP1, ASAP2, ASAP3, ASB1, ASB10, ASB11, ASB12, ASB13,
ASB14, ASB15, ASB16, ASB18, ASB2, ASB3, ASB4, ASB5, ASB6, ASB7, ASB8, ASB9, ASPG, ASZ1, BANK1, BARD1, BCL3, BCOR, BCORL1, CAMTA1, CASKIN1, CASKIN2, CASP2, CASP3, CASP4,
CASP7, CASP8, CCDC144BP, CCDC144CP, CDK6, CDKL3, CDKN2A, CDKN2B, CDKN2C, CDKN2D, CLIP4, CLPB, CTTNBP2, DAPK1, DGKI, DGKZ, DZANK1, EHMT1, EHMT2, ERBB2, ESPN, ESPNL, ETS2, FANK1, FEM1A,
FEM1B, FEM1C, GABPB1, GABPB2, GIT1, GIT2, GLS, GLS2, GPANK1, HACE1, HECTD1, IBTK, ILK, INVS, KANK1, KANK2, KANK3, KANK4, KIDINS220, KRIT1, LIMS2, MAPK1, MAPK14, MAPK7, MIB1,
MIB2, MPHOSPH8, MTPN, MYO16, MYO3B, NFKB1, NFKB2, NFKBIA, NFKBIB, NFKBID, NFKBIE, NFKBIL1, NFKBIZ, NOTCH1, NOTCH2, NOTCH3, NOTCH4, NUDT12, OSBPL1A, OSTF1, OTC, PIK3AP1, PLA2G6, PLK1, POTEA,
POTEB, POTEB2, POTEC, POTED, POTEE, POTEF, POTEG, POTEH, POTEI, POTEJ, POTEM, PPP1R12A, PPP1R12B, PPP1R12C, PPP1R13B, PPP1R13L, PPP1R16A, PPP1R16B, PPP1R27, PRICKLE1, PRICKLE2, PSMD10, Q5SRD3, RAB23, RAI14,
RBPJ, RFXANK, RIPK4, RNASEL, SHANK1, SHANK3, SNCAIP, SOWAHB, SOWAHC, SOWAHD, TANC1, TANC2, TEX14, TNKS, TNKS2, TNNI3K, TONSL, TRANK1, TRPA1, TRPC1, TRPC5, TRPC6, TRPV1, TRPV2, TRPV3,
TRPV4, TRPV5, TRPV6, TUBB2A, TUBB2B, TUBB6, TUBB8, UACA, USH1G, ZDHHC13, ZDHHC17
